# vac14

Organism: Homo sapiens
Source: Harmonizome dataset GeneRIF Biological Term Annotations
Set type: biological term
Association: gene-biological term associations from literature-supported statements describing functions of genes
Measurement: association by literature curation

Vac14 homolog (S. cerevisiae). The content of phosphatidylinositol 3,5-bisphosphate (PtdIns(3,5)P2) in endosomal membranes changes dynamically with fission and fusion events that generate or absorb intracellular transport vesicles. VAC14 is a component of a trimolecular complex that tightly regulates the level of PtdIns(3,5)P2. Other components of this complex are the PtdIns(3,5)P2-synthesizing enzyme PIKFYVE (MIM 609414) and the PtdIns(3,5)P2 phosphatase FIG4 (MIM 609390). VAC14 functions as an activator of PIKFYVE (Sbrissa et al., 2007 [PubMed 17556371]).[supplied by OMIM, Feb 2010] (NCBI Entrez Gene Database, 55697)

Genes (3):
PIKFYVE, NOS1, VAC14
